Compound: enitociclib
Species: Homo sapiens
Database: Probes & Drugs

Targets (5):
- CCNK (cyclin K): cellular pActivity 7.88
- CCNT1 (cyclin T1): cellular pActivity 8.52
- CDK1 (cyclin dependent kinase 1): biochemical pActivity 6.6
- CDK2 (cyclin dependent kinase 2): biochemical pActivity 6.64
- CDK9 (cyclin dependent kinase 9): biochemical pActivity 8.52
